protein ADP-ribosyltransferase-substrate adaptor activity (GO:0140768)
Mus musculus, miEAA, GO Annotations indirect mature

microRNAs (7):
mmu-miR-149-5p, mmu-miR-3087-3p, mmu-miR-3470b, mmu-miR-466d-5p, mmu-miR-466i-5p, mmu-miR-466k, mmu-miR-466l-5p
